Organism: Mus musculus
Source: TFLink, small-scale evidence

Targets (20):
- Aicda (activation-induced cytidine deaminase): chromatin immunoprecipitation assay, inferred by curator [GTRD, TRRUST]; PMID 22956488, 29087512, 27924024
- Bik (BCL2-interacting killer): inferred by curator [TRED, TRRUST]; PMID 14594818, 10455134, 9660839, 17202159, 29087512
- Blk (Blk proto-oncogene, Src family tyrosine kinase): chromatin immunoprecipitation assay, inferred by curator [GTRD, TRED, TRRUST]; PMID 14594818, 10455134, 9660839, 27924024, 17202159, 29087512
- Blnk (B cell linker): chromatin immunoprecipitation assay, inferred by curator [GTRD, TRRUST]; PMID 12387741, 29087512, 27924024
- Cd19 (CD19 antigen): chromatin immunoprecipitation assay, inferred by curator [GTRD, TRRUST]; PMID 17513763, 29087512, 27924024
- Cd72 (CD72 antigen): chromatin immunoprecipitation assay, inferred by curator [GTRD, TRRUST]; PMID 9794407, 29087512, 27924024
- Cd79a (CD79A antigen (immunoglobulin-associated alpha)): chromatin immunoprecipitation assay, inferred by curator [GTRD, TRRUST]; PMID 10022910, 12612069, 15361869, 27924024, 12446773, 29087512
- Csf1r (colony stimulating factor 1 receptor): chromatin immunoprecipitation assay, inferred by curator [GTRD, TRRUST]; PMID 29087512, 27924024, 16482219
- Ebf1 (early B cell factor 1): chromatin immunoprecipitation assay, inferred by curator [GTRD, TRRUST]; PMID 29087512, 27924024, 17101802
- En2 (engrailed 2): inferred by curator [TRRUST]; PMID 8625814, 29087512, 10640701
- Flt3 (FMS-like tyrosine kinase 3): inferred by curator [TRRUST]; PMID 16618805, 29087512
- Igh (immunoglobulin heavy chain complex): inferred by curator [TRRUST]; PMID 29087512, 14993928; inferred by curator [TRRUST]; PMID 29087512, 14993928
- Igh-VJ558 (immunoglobulin heavy chain (J558 family)): inferred by curator [TRRUST]; PMID 29087512, 14993928
- Igk (immunoglobulin kappa chain complex): inferred by curator [TRRUST]; PMID 29087512, 15067064; inferred by curator [TRRUST]; PMID 29087512, 15067064
- Igkv10-96 (immunoglobulin kappa variable 10-96): inferred by curator [TRRUST]; PMID 29087512, 15067064
- Igll1 (immunoglobulin lambda-like polypeptide 1): chromatin immunoprecipitation assay, inferred by curator [GTRD, TRRUST]; PMID 9079818, 29087512, 27924024
- Prdx5 (peroxiredoxin 5): chromatin immunoprecipitation assay, inferred by curator [GTRD, TRRUST]; PMID 18172866, 29087512, 27924024
- Prdx6 (peroxiredoxin 6): inferred by curator [TRRUST]; PMID 18172866, 29087512
- Rag2 (recombination activating gene 2): chromatin immunoprecipitation assay, inferred by curator [GTRD, TRED]; PMID 27924024, 17202159
- Vpreb1a (V-set pre-B cell surrogate light chain 1A): chromatin immunoprecipitation assay, inferred by curator [GTRD, TRED]; PMID 27924024, 17202159

Transcription factor: Pax5 (paired box 5)
